Organism: Homo sapiens
Source: miEAA, NPInter mature

microRNAs (86):
- hsa-miR-103b
- hsa-miR-93-3p
- hsa-miR-1323
- hsa-miR-381-3p
- hsa-miR-4270
- hsa-miR-25-3p
- hsa-miR-505-3p
- hsa-miR-33b-3p
- hsa-miR-21-3p
- hsa-miR-1285-3p
- hsa-miR-888-3p
- hsa-miR-1321
- hsa-miR-3147
- hsa-miR-4324
- hsa-miR-10a-3p
- hsa-miR-373-3p
- hsa-miR-365a-3p
- hsa-miR-127-3p
- hsa-miR-1278
- hsa-miR-146b-3p
- hsa-miR-1302
- hsa-miR-922
- hsa-miR-181a-3p
- hsa-miR-181d-5p
- hsa-miR-450a-5p
- hsa-miR-424-5p
- hsa-miR-30c-1-3p
- hsa-miR-423-5p
- hsa-miR-3127-5p
- hsa-miR-125b-1-3p
- hsa-miR-497-3p
- hsa-miR-612
- hsa-miR-3123
- hsa-miR-372-3p
- hsa-miR-300
- hsa-miR-19a-3p
- hsa-miR-205-3p
- hsa-miR-142-3p
- hsa-miR-2114-3p
- hsa-miR-329-3p
- hsa-miR-4309
- hsa-miR-539-3p
- hsa-miR-503-5p
- hsa-miR-3164
- hsa-miR-562
- hsa-miR-3187-3p
- hsa-miR-125a-3p
- hsa-miR-3198
- hsa-miR-130b-3p
- hsa-miR-576-3p
- hsa-miR-617
- hsa-miR-193b-3p
- hsa-miR-19b-1-5p
- hsa-miR-98-5p
- hsa-miR-1289
- hsa-miR-618
- hsa-miR-589-3p
- hsa-miR-377-3p
- hsa-miR-4319
- hsa-miR-1228-3p
- hsa-miR-4298
- hsa-miR-3170
- hsa-miR-554
- hsa-miR-149-3p
- hsa-miR-485-3p
- hsa-miR-30e-3p
- hsa-miR-362-3p
- hsa-miR-181b-5p
- hsa-miR-556-3p
- hsa-miR-30b-3p
- hsa-miR-146a-3p
- hsa-miR-2278
- hsa-miR-619-3p
- hsa-miR-4253
- hsa-miR-3128
- hsa-miR-1225-3p
- hsa-miR-4251
- hsa-miR-374b-3p
- hsa-miR-19b-2-5p
- hsa-miR-3119
- hsa-miR-3613-3p
- hsa-miR-27b-3p
- hsa-miR-4291
- hsa-miR-548b-3p
- hsa-miR-765
- hsa-miR-4289

microRNA set: RBPMS
